# regulation of smooth muscle cell apoptotic process (GO:0034391)

Organism: Mus musculus
Source: miEAA, GO Annotations indirect mature

microRNAs (20):
- mmu-miR-138-5p
- mmu-miR-146b-5p
- mmu-miR-195a-5p
- mmu-miR-199a-5p
- mmu-miR-200a-3p
- mmu-miR-204-5p
- mmu-miR-217-5p
- mmu-miR-22-3p
- mmu-miR-24-3p
- mmu-miR-29b-3p
- mmu-miR-34a-5p
- mmu-miR-466f-3p
- mmu-miR-466i-3p
- mmu-miR-466q
- mmu-miR-467f
- mmu-miR-532-5p
- mmu-miR-669c-3p
- mmu-miR-7b-5p
- mmu-miR-879-3p
- mmu-miR-9-5p
